glutamate-cysteine ligase catalytic subunit binding
Xenopus laevis, Gene Ontology annotations

Binding to the catalytic subunit of glutamate-cysteine ligase.

Identifier: GO:0035226
Parent terms: is a enzyme binding
Aspect: molecular function
Evidence codes: IEA electronic annotation

Genes annotated directly (1):
- gclm.L (glutamate-cysteine ligase, modifier subunit L homeolog): enables, IEA
